Organism: Homo sapiens
Source: Enrichr library Jensen COMPARTMENTS
Set type: proteins located in a subcellular compartment
Resource: http://compartments.jensenlab.org/

Genes (15):
PTGES, KCNJ5, GJC1, CAV3, TUBB4A, HCN4, HCN3, SCN5A, NMU, MALAT1, RAPGEF3, KCNE2, RAPGEF4, NMUR2, HCN2

Gene set: HCN4 channel complex
